Organism: Canis lupus familiaris
Source: Gene Ontology annotations
Aspect: molecular function
Evidence codes: IEA electronic annotation

Genes annotated directly: enables, IEA (5):
- PKP1 (plakophilin 1)
- SUN1 (Sad1 and UNC84 domain containing 1)
- SUN2 (Sad1 and UNC84 domain containing 2)
- SYNE1 (spectrin repeat containing nuclear envelope protein 1)
- TMEM201 (transmembrane protein 201)

GO term: lamin binding
Binding to lamin; any of a group of intermediate-filament proteins that form the fibrous matrix on the inner surface of the nuclear envelope.
Identifier: GO:0005521
Parent terms: is a protein binding
